ATP binding
Rattus norvegicus, Gene Ontology annotations

Binding to ATP, adenosine 5'-triphosphate, a universally important coenzyme and enzyme regulator.

Identifier: GO:0005524
Synonyms: Mg-ATP binding; MgATP binding
Parent terms: is a adenyl ribonucleotide binding; is a purine ribonucleoside triphosphate binding; is a anion binding
Aspect: molecular function
Evidence codes: IBA biological aspect of ancestor; IC inferred by curator; IDA direct assay; IEA electronic annotation; IMP mutant phenotype; IPI physical interaction; ISO sequence orthology; ISS sequence or structural similarity; NAS non-traceable author statement; TAS traceable author statement

Genes annotated directly (127):
- Aars1 (alanyl-tRNA synthetase 1): enables, IPI with ATP PMID:2040280; IEA
- Abca2 (ATP binding cassette subfamily A member 2): enables, IDA PMID:10970803; IEA; ISS; ISO
- Abcc6 (ATP binding cassette subfamily C member 6): enables, IDA PMID:12069597; IEA; ISO
- Abcd1 (ATP binding cassette subfamily D member 1): enables, IDA PMID:12176987; IDA PMID:8900413; IEA; IBA; 1 more
- Abcd3 (ATP binding cassette subfamily D member 3): enables, IDA PMID:12176987; IEA; IBA; ISO
- Abcf1 (ATP binding cassette subfamily F member 1): enables, IEA; ISS; IBA; ISO
- Abcg5 (ATP binding cassette subfamily G member 5): contributes to, IEA; ISO | enables, IEA
- Abcg8 (ATP binding cassette subfamily G member 8): contributes to, IEA; ISO | enables, IEA
- Acvr1c (activin A receptor type 1C): enables, IDA PMID:12065756; IEA
- Akt1 (AKT serine/threonine kinase 1): enables, IDA PMID:9887206; IEA; ISO
- Akt2 (AKT serine/threonine kinase 2): enables, IDA PMID:9880520; IDA PMID:9887206; IEA; ISO
- Akt3 (AKT serine/threonine kinase 3): enables, IDA PMID:9887206; IEA; ISO
- Atp1a1 (ATPase Na+/K+ transporting subunit alpha 1): enables, IDA PMID:12730684; IDA PMID:18075585; IEA; ISO
- Atp1a2 (ATPase Na+/K+ transporting subunit alpha 2): enables, IMP PMID:12529322; IEA; ISO
- Atp2a1 (ATPase sarcoplasmic/endoplasmic reticulum Ca2+ transporting 1): enables, IDA PMID:12409282; IEA; ISS
- Atp2a2 (ATPase sarcoplasmic/endoplasmic reticulum Ca2+ transporting 2): enables, IDA PMID:12409282; IEA
- Atp2b2 (ATPase plasma membrane Ca2+ transporting 2): enables, IDA PMID:2837461; IEA; ISO
- Atp5f1a (ATP synthase F1 subunit alpha): enables, IDA PMID:2137825; IEA; IBA; ISO
- Atp5f1b (ATP synthase F1 subunit beta): enables, IDA PMID:12511957; IDA PMID:2143765; IPI with TNP-ATP PMID:2902092; IEA
- Bckdk (branched chain ketoacid dehydrogenase kinase): enables, IDA PMID:1377677
- Cdc42bpa (CDC42 binding protein kinase alpha): enables, IDA PMID:9418861; IEA; ISO
- Chka (choline kinase alpha): enables, IDA PMID:12815193
- Cilk1 (ciliogenesis associated kinase 1): enables, IDA PMID:8570168; IEA; ISO
- Clpx (caseinolytic mitochondrial matrix peptidase chaperone subunit X): enables, IEA; IBA; ISO
- Cps1 (carbamoyl-phosphate synthase 1): enables, IDA PMID:11577071; IEA
- Csnk1a1 (casein kinase 1, alpha 1): enables, IDA PMID:8973207; IEA
- Dapk3 (death-associated protein kinase 3): enables, IDA PMID:10602480; IEA; ISO
- Dck (deoxycytidine kinase): enables, IDA PMID:8305745; IEA
- Elp1 (elongator acetyltransferase complex subunit 1): enables, IDA PMID:12133632
- Flt1 (Fms related receptor tyrosine kinase 1): enables, IDA PMID:16086034; IEA
- Galk1 (galactokinase 1): enables, IMP PMID:14304841; IEA; ISO
- Gck (glucokinase): enables, IDA PMID:12513690; IEA; ISS; ISO
- Gsk3b (glycogen synthase kinase 3 beta): enables, IDA PMID:16879317; IDA PMID:17329210; IEA
- Gss (glutathione synthetase): enables, IDA PMID:10964706; IEA; ISS; ISO
- H1f4 (H1.4 linker histone, cluster member): enables, IDA PMID:9109385
- Hk1 (hexokinase 1): enables, IDA PMID:15562563; IEA
- Hk2 (hexokinase 2): enables, IDA PMID:3900069; IDA PMID:6603359; IEA
- Hsp90aa1 (heat shock protein 90 alpha family class A member 1): enables, IDA PMID:12755697; IEA; IBA; ISO
- Hsp90ab1 (heat shock protein 90 alpha family class B member 1): enables, IDA PMID:12755697; TAS PMID:14987991; IEA; IBA; 1 more
- Hspa4l (heat shock protein family A (Hsp70) member 4 like): enables, IDA PMID:12423363
- Ide (insulin degrading enzyme): enables, IMP PMID:15749695; IPI with ATP PMID:17259336; ISS; IEA; 1 more
- Ikbkb (inhibitor of nuclear factor kappa B kinase subunit beta): enables, IDA PMID:12133632; IEA
- Itpr1 (inositol 1,4,5-trisphosphate receptor, type 1): enables, IDA (directly positively regulates inositol 1,4,5-trisphosphate-gated calcium channel activity) PMID:36376291
- Kars1 (lysyl-tRNA synthetase 1): enables, IDA PMID:3988754; IDA PMID:7082655; IDA PMID:7372681; IEA
- Katna1 (katanin catalytic subunit A1): enables, TAS PMID:15215300; IEA
- Kcnj1 (potassium inwardly-rectifying channel, subfamily J, member 1): enables, IDA PMID:11956191
- Kcnj8 (potassium inwardly-rectifying channel, subfamily J, member 8): enables, IDA PMID:11956191; IDA PMID:15775962
- Kcnt2 (potassium sodium-activated channel subfamily T member 2): enables, TAS PMID:14684870
- Lig4 (DNA ligase 4): enables, IEA; IBA; ISO
- Map2k1 (mitogen activated protein kinase kinase 1): enables, IDA PMID:7611406; IEA
- Map2k2 (mitogen activated protein kinase kinase 2): enables, IDA PMID:7611406; IEA
- Map2k5 (mitogen activated protein kinase kinase 5): enables, IDA PMID:7499418; IEA
- Map2k7 (mitogen activated protein kinase kinase 7): enables, IDA PMID:10051439; IEA
- Map3k11 (mitogen-activated protein kinase kinase kinase 11): enables, IDA PMID:11438570; IEA
- Map3k7 (mitogen activated protein kinase kinase kinase 7): enables, IDA PMID:16183734; IEA
- Mapk1 (mitogen activated protein kinase 1): enables, IDA PMID:15027896; IEA
- Mapk10 (mitogen activated protein kinase 10): enables, IDA PMID:10051439; IEA
- Mapk11 (mitogen-activated protein kinase 11): enables, IDA PMID:16879317; IEA
- Mapk12 (mitogen-activated protein kinase 12): enables, IDA PMID:16879317; IEA
- Mapk13 (mitogen activated protein kinase 13): enables, IDA PMID:16879317; IEA
- Mapk14 (mitogen activated protein kinase 14): enables, IDA PMID:16879317; IEA
- Mapk3 (mitogen activated protein kinase 3): enables, IDA PMID:15027896; IEA
- Mapk7 (mitogen-activated protein kinase 7): enables, IDA PMID:11782488; IDA PMID:8663194; IEA
- Mapk9 (mitogen-activated protein kinase 9): enables, IDA PMID:10051439; IEA
- Mark1 (microtubule affinity regulating kinase 1): enables, IDA PMID:9108484; IEA; ISO
- Mat1a (methionine adenosyltransferase 1A): enables, IDA PMID:10873471; IDA PMID:12888348; IEA
- Mat2a (methionine adenosyltransferase 2A): enables, IDA PMID:12029623; IEA
- Mcm7 (minichromosome maintenance complex component 7): enables, TAS PMID:12677008; IEA
- Msh2 (mutS homolog 2): contributes to, ISO | enables, IEA
- Msh6 (mutS homolog 6): contributes to, IEA; ISO | enables, IEA
- Mvk (mevalonate kinase): enables, IDA PMID:11877411; IEA
- Myh6 (myosin heavy chain 6): enables, IDA PMID:10651160; IMP PMID:15471982; IEA
- Myh7 (myosin heavy chain 7): enables, IMP PMID:15471982; IEA
- Myo1b (myosin Ib): enables, IDA PMID:17298083; IEA; ISO
- Myo5a (myosin VA): enables, IDA PMID:16030255; IEA
- Myo7a (myosin VIIA): enables, IDA PMID:12466270; IEA
- Myo9b (myosin IXb): enables, IDA PMID:16179355; IMP PMID:16179355; IEA; IBA; 1 more
- Npm1 (nucleophosmin 1): enables, IMP PMID:19123973
- Nuak2 (NUAK family kinase 2): enables, IDA PMID:11284715; IEA; ISO
- P2rx1 (purinergic receptor P2X 1): enables, IDA PMID:16934235; IMP PMID:17287520; IEA
- P2rx2 (purinergic receptor P2X 2): enables, IDA PMID:16190872; IDA PMID:16934235; IDA PMID:17517890; IEA
- P2rx3 (purinergic receptor P2X 3): enables, IDA PMID:12581826; IDA PMID:16934235; IEA; ISO
- P2rx4 (purinergic receptor P2X 4): enables, IC PMID:12819199; IDA PMID:12819199; IDA PMID:16934235; IEA
- P2rx5 (purinergic receptor P2X 5): enables, IDA PMID:12237343; IEA
- P2rx7 (purinergic receptor P2X 7): enables, IDA PMID:17394459; IEA; ISO
- P2ry1 (purinergic receptor P2Y1): enables, IDA PMID:11557527; IBA; IEA; ISO
- P2ry2 (purinergic receptor P2Y2): enables, IDA PMID:11557527
- P2ry4 (pyrimidinergic receptor P2Y4): enables, IDA PMID:11557527
- Pdk1 (pyruvate dehydrogenase kinase 1): enables, IDA PMID:12573248; IDA PMID:9405293
- Pdk2 (pyruvate dehydrogenase kinase 2): enables, IMP PMID:10698691; IDA PMID:12573248; IDA PMID:15312755; IDA PMID:9405293; 1 more
- Pdk4 (pyruvate dehydrogenase kinase 4): enables, IMP PMID:10698691; IDA PMID:15312755; IDA PMID:9405293; ISO
- Pebp1 (phosphatidylethanolamine binding protein 1): enables, IDA PMID:10622376
- Pfkfb1 (6-phosphofructo-2-kinase/fructose-2,6-biphosphatase 1): enables, IDA PMID:7619077; IEA
- Pfkl (phosphofructokinase, liver type): enables, IDA PMID:14342527; IDA PMID:156182; IDA PMID:2931076; IDA PMID:6446905; 3 more
- Pfkm (phosphofructokinase, muscle): enables, IDA PMID:12161; IDA PMID:2931076; IDA PMID:3159721; IEA; 1 more
- Pfkp (phosphofructokinase, platelet): enables, IDA PMID:2931076; IEA
- Pgk1 (phosphoglycerate kinase 1): enables, IMP PMID:3091090; ISS; IBA
- Pgk2 (phosphoglycerate kinase 2): enables, IBA
- Phkg1 (phosphorylase kinase catalytic subunit gamma 1): enables, IDA PMID:6281247; IEA
- Phkg2 (phosphorylase kinase catalytic subunit gamma 2): enables, IDA PMID:6281247; IDA PMID:6809757; IEA
- Ppip5k1 (diphosphoinositol pentakisphosphate kinase 1): enables, ISS
- Prkaa1 (protein kinase AMP-activated catalytic subunit alpha 1): enables, IDA PMID:16648175; IEA
- Prkaa2 (protein kinase AMP-activated catalytic subunit alpha 2): enables, IDA PMID:16648175; IEA
- Prkag1 (protein kinase AMP-activated non-catalytic subunit gamma 1): enables, IDA PMID:17851531
- Prps1 (phosphoribosyl pyrophosphate synthetase 1): enables, IDA PMID:1651917; IDA PMID:2546925; IDA PMID:9348095; IDA PMID:9748490; 2 more
- Prps2 (phosphoribosyl pyrophosphate synthetase 2): enables, IDA PMID:1651917; IDA PMID:2546925; IDA PMID:9348095; IDA PMID:9748490; 1 more
- Raf1 (Raf-1 proto-oncogene, serine/threonine kinase): enables, IDA PMID:16272159; IEA
- Rars1 (arginyl-tRNA synthetase 1): enables, IDA PMID:7082655; IEA
- Renbp (renin binding protein): enables, IDA PMID:11926999
- Rps6kb1 (ribosomal protein S6 kinase B1): enables, IDA PMID:11574531; IEA
- Rps6kb2 (ribosomal protein S6 kinase B2): enables, IDA PMID:11574531; IEA
- Rtel1 (regulator of telomere elongation helicase 1): enables, IEA; ISS; IBA; ISO
- Ryr1 (ryanodine receptor 1): enables, ISS
- Slc12a4 (solute carrier family 12 member 4): enables, ISS; IEA; ISO
- Snrk (SNF related kinase): enables, IDA PMID:8654423; IEA; ISO
- Srr (serine racemase): enables, IDA PMID:20106978; IBA; IEA; ISO
- Stk17b (serine/threonine kinase 17b): enables, IDA PMID:11481038; IEA; ISS; ISO
- Syn3 (synapsin III): enables, IDA PMID:9593663; IEA
- Taok2 (TAO kinase 2): enables, IDA PMID:15458637; IEA
- Tap1 (transporter 1, ATP binding cassette subfamily B member): enables, IDA PMID:12047747; IDA PMID:15611256; IEA; ISO
- Tap2 (transporter 2, ATP binding cassette subfamily B member): enables, IDA PMID:12047747; IMP PMID:14622282; IEA; ISO
- Tgfbr1 (transforming growth factor, beta receptor 1): enables, IMP PMID:17505012; IEA; ISO
- Top2a (DNA topoisomerase II alpha): enables, IDA PMID:11334111; TAS PMID:8390253; IEA
- Trpv1 (transient receptor potential cation channel, subfamily V, member 1): enables, IDA PMID:17582331
- Uhmk1 (U2AF homology motif kinase 1): enables, IC PMID:9287318; IEA; ISO
- Vcp (valosin-containing protein): enables, IMP PMID:18332143; IDA PMID:7806566; IEA; ISO
- Wnk1 (WNK lysine deficient protein kinase 1): enables, IDA PMID:10828064; IDA PMID:15081430; IEA; ISO

Genes annotated directly: enables, IEA (986):
4930488N24Rikl, 4932415M13Rikl, AABR07005775.1, AABR07006724.1, AABR07048992.1, Aak1, Aars2, Aarsd1, Aatk, Abca12, Abca13, Abca14, Abca15, Abca16, Abca17, Abca3, Abca4, Abca5, Abca6, Abca7, Abca8, Abca8a, Abca9, Abcb11, Abcb1b,
Abcb4, Abcb5, Abcb7, Abcc1, Abcc10, Abcc12, Abcc2, Abcc3, Abcc4, Abcc5, Abcc8, Abcc9, Abcd4, Abce1, Abcf2, Abcg2, Abcg3, Abcg3l1, Abcg3l2, Abcg3l3, Abcg3l4, Abcg4, Abl2, AC105531.1, Acaca,
Acacb, Acvr2a, Acvr2b, Adck1, Afdnl1, Afg1l, Afg2a, Afg2b, Afg3l1, Afg3l2, Ak1, Ak2, Ak3, Ak4, Ak5, Ak7, Ak8, Ak9, Aldh18a1, Alk, Alpk1, Alpk2, Alpk3, Amhr2, Ankk1,
Araf, Ascc3, Ass1, Atad1, Atad2, Atad2b, Atad5, Atp10a, Atp10b, Atp10d, Atp11a, Atp11b, Atp11c, Atp12a, Atp13a1, Atp13a2, Atp13a3, Atp13a4, Atp13a5, Atp1a3, Atp1a4, Atp2a3, Atp2b1, Atp2b3, Atp2b4,
Atp2c2, Atp4a, Atp6v1a, Atp6v1b1, Atp6v1b2, Atp8a1, Atp8a2, Atp8b1, Atp8b2, Atp8b3, Atp8b4, Atp8b5, Atp9a, Atp9b, Aurka, Aurkb, Aurkc, Axl, Bbs10, Bbs12, Bcs1l, Blk, Bmp2k, Bmpr2, Bmx,
Braf, Brip1, Brsk1, Btaf1, Btk, Bub1, Bub1b, Cad, Camk1, Camk1d, Camk1g, Camk2a, Camk2b, Camk2d, Camk2g, Camk4, Camkk1, Camkk2, Camkv, Card14, Carns1, Cars2, Cask, Cct2, Cct3,
Cct4, Cct5, Cct6a, Cct6b, Cct7, Cct8, Cct8l2, Cdc7, Cdk1, Cdk10, Cdk12, Cdk13, Cdk14, Cdk15, Cdk16, Cdk17, Cdk18, Cdk19, Cdk2, Cdk20, Cdk4, Cdk5, Cdk7, Cdk8, Cdk9,
Cdkl1, Cdkl2, Cdkl3, Cdkl4, Cenpe, Cerk, Cerkl, Cftr, Chd1, Chd1l, Chd2, Chd3, Chd4, Chd5, Chd6, Chd7, Chd9, Chek1, Chek2, Chtf18, Chuk, Ciita, Cit, Clk1, Clk2,
Clk3, Clk4, Clp1, Clpb, Cmpk1, Coasy, Csf1r, Csk, Csnk1d, Csnk1e, Csnk1g1, Csnk1g2, Csnk1g3, Csnk2a1, Csnk2a2, Dalrd3, Dars1, Dars2, Dcakd, Dclk1, Dclk2, Dclk3, Ddr1, Ddr2, Ddx1,
Ddx10, Ddx11, Ddx17, Ddx18, Ddx19a, Ddx19b, Ddx20, Ddx21, Ddx23, Ddx24, Ddx27, Ddx28, Ddx3, Ddx31, Ddx39a, Ddx39b, Ddx3x, Ddx3y, Ddx4, Ddx41, Ddx41l1, Ddx42, Ddx43, Ddx46, Ddx47,
Ddx49, Ddx5, Ddx50, Ddx51, Ddx52, Ddx54, Ddx55, Ddx56, Ddx59, Ddx6, Ddx60, Dhx15, Dhx16, Dhx29, Dhx30, Dhx33, Dhx34, Dhx35, Dhx37, Dhx38, Dhx40, Dhx57, Dhx58, Dhx8, Dicer1,
Dlg5, Dmc1, Dnah1, Dnah10, Dnah11, Dnah12, Dnah14, Dnah17, Dnah2, Dnah3, Dnah5, Dnah6, Dnah7, Dnah8, Dnah9, Dnaja1, Dnaja2, Dnaja3, Dnaja4, Dnhd1, Dqx1, Drc11, Drc11l, Dstyk, Dync1h1,
Dync2h1, Dyrk1a, Dyrk1b, Dyrk4, Ears2l1, Eef2k, Egfr, Eif2ak1, Eif2ak2, Eif2ak3, Eif2ak4, Eif4a1, Eif4a2, ENSRNOG00000064147, ENSRNOG00000065543, ENSRNOG00000065699, ENSRNOG00000067941, ENSRNOG00000068893, ENSRNOG00000070967, Ep400, Epha1, Epha2, Epha3, Epha4, Epha5,
Epha6, Epha7, Epha8, Ephb1, Ephb2, Ephb3, Ephb4, Eprs1, Erbb2, Erbb3, Erbb4, Ercc2, Ercc3, Ercc6l, Ercc6l2, Fancm, Fars2, Farsa, Farsb, Fbh1, Fcsk, Fer, Fes, Fgfr1, Fgfr2,
Fgfr3, Fgfr4, Fgr, Fign, Fignl1, Fignl2, Flt3, Flt4, Fpgs, Frk, Fyn, Gak, Galk2, Gars1, Gart, Get3, Gga2, Gm17949, Gmps, Grk1, Grk2, Grk3, Grk4, Grk5, Grk6,
Gsk3a, Gucy2c, Gucy2d, Gucy2e, Gucy2f, Gucy2g, Hars2, Haus8l2, Hck, Hells, Helq, Hfm1, Hipk1, Hipk2, Hipk3, Hipk4, Hk3, Hkdc1, Hltf, Hspa13, Hspa14, Hspa1l, Hspa2, Hspa4, Hspa9,
Hspd1, Hspd1l1, Hspd1l2, Hspe1, Hsph1, Hunk, Iars1, Iars2, Ifih1, Igf1r, Ikbke, Ino80, Insrr, Ippk, Irak1, Irak2, Irak4, Itk, Itpk1, Jak1, Jak2, Jak3, Kalrn, Katnal1, Katnal2,
Kdr, Kif11, Kif12, Kif13a, Kif13b, Kif15, Kif16b, Kif17, Kif18a, Kif18b, Kif19, Kif19b, Kif1a, Kif1b, Kif1c, Kif20a, Kif20b, Kif21a, Kif21b, Kif22, Kif23, Kif24, Kif26a, Kif26b, Kif27,
Kif28, Kif2a, Kif2b, Kif2c, Kif3a, Kif3b, Kif3c, Kif4a, Kif5a, Kif5b, Kif5c, Kif6, Kif7, Kif9, Kifc1, Kifc2, Kifc3, Kit, Ksr2, Lars1, Lars2, Lck, Lig1, Lig3, Limk1,
Limk2, Lmtk2, Lmtk3, LOC100910657, LOC100911229, LOC100912568, LOC102551311, LOC120093063, LOC120093081, LOC120093090, LOC120100105, LOC134478818, LOC134478836, LOC134478918, LOC134479633, LOC134479830, LOC134479831, LOC134479832, LOC134479845, LOC134480323, LOC134480646, LOC134482751, LOC134482773, LOC134482784, LOC134482790,
LOC134482794, LOC134482834, LOC134482835, LOC134482841, LOC134482856, LOC134484870, LOC134484872, LOC134484873, LOC134484876, LOC134484877, LOC134484878, LOC134484879, LOC134484880, LOC134484999, LOC134485001, LOC134485003, LOC134485004, LOC134485006, LOC134485012, LOC134485014, LOC134485015, LOC134485018, LOC134485019, LOC134485024, LOC134485026,
LOC134485033, LOC134485034, LOC134485035, LOC134485044, LOC134485045, LOC134485047, LOC134485048, LOC134485056, LOC134485061, LOC134485063, LOC134485064, LOC134485065, LOC134485067, LOC134485068, LOC134485069, LOC134485070, LOC134485071, LOC134485075, LOC134485076, LOC134485077, LOC134485079, LOC134485080, LOC134485081, LOC134485082, LOC134485084,
LOC134485087, LOC134485089, LOC134485090, LOC134485091, LOC134485092, LOC134486345, Lonp2, Lrguk, Lrrk1, Lrrk2, Ltk, Lyn, Mak, Map2k3, Map2k4, Map2k6, Map3k1, Map3k10, Map3k12, Map3k13, Map3k14, Map3k15, Map3k19, Map3k2, Map3k21,
Map3k3, Map3k4, Map3k8, Map3k9, Mapk15, Mapk4, Mapk6, Mapk8, Mapkapk2, Mapkapk3, Mapkapk5, Mark3, Mark4, Mars1, Mars2, Mast3, Mast4, Mastl, Mat2al1, Matk, Mccc1, Mcm2, Mcm3, Mcm4, Mcm5,
Mcm6, Mcm8, Mcm9, Mcmdc2, Mdn1, Melk, Mertk, Met, Mkks, Mlh1, Mlh3, Mok, Mos, Mpp1, Msh3, Msh4, Msh5, Mst1r, Mthfd1, Mthfd1-ps1, Musk, Myh1, Myh11, Myh13, Myh15,
Myh2, Myh3, Myh4, Myh7b, Mylk, Mylk2, Mylk3, Mylk4, Myo10, Myo15a, Myo15b, Myo16, Myo18b, Myo19, Myo1a, Myo1c, Myo1d, Myo1e, Myo1f, Myo1g, Myo1h, Myo3a, Myo3b, Myo5b, Myo5c,
Myo6, Myo7b, Myo9a, Nadsyn1, Naip5, Nars1, Nars2, Nat10, Nav3, Nek1, Nek10, Nek2, Nek3, Nek4, Nek5, Nek7, Nek8, Nek9, Nlrc3, Nlrc5, Nlrp10, Nlrp12, Nlrp14, Nlrp1b, Nlrp2,
Nlrp4, Nlrp4a, Nlrp4al1, Nlrp4b, Nlrp4f, Nlrp5, Nlrp9, Nme7, Nod1, Nod2, Npr1, Npr2, Nrbp2, Nrk, Nsf, Ntrk1, Ntrk2, Ntrk3, Nuak1, Nubp1, Nubp2, Nubpl, Orc1, Orc4, P2rx6,
Pak1, Pak2, Pak3, Pak4, Pak5, Pak6, Pals2, Pan3, Pank1, Pank2, Pank4, Papss1, Papss2, Pars2, Pask, Pbk, Pc, Pcca, Pdgfra, Pdgfrb, Pdik1l, Pdpk1, Pfkfb2, Pfkfb3, Pfkfb4,
Pik3r4, Pikfyve, Pim2, Pim3, Pip5kl1, Pkdcc, Pkmyt1, Pkn1, Pkn2, Pkn3, Plk2, Plk3, Plk4, Plk5, Pms1, Pms2, Pnck, Polq, Pomk, Potec, Prkca, Prkcb, Prkcd, Prkce, Prkcg,
Prkch, Prkci, Prkcq, Prkcz, Prkd1, Prkd2, Prkd3, Prkg1, Prkg2, Prkx, Prpf4b, Prps1l1, Prps1l3, Pskh1, Psmc1, Psmc2, Psmc3, Psmc4, Psmc5, Psmc6, Ptk2, Ptk2b, Ptk6, Pxk, Qars1,
Rad51b, Rad51c, Rad51d, Rad54b, Rad54l, Rars2, Rbks, Recql, Recql4, Recql5, Ret, Rfc1, Rfc2, Rfc4, Rfc5, RGD1565323, Rig1, Rimkla, Rimklb, Rimklbl1, Riok1, Riok2, Riok3, Ripk1, Ripk2,
Ripk3, Ripk4, Rnasel, Rngtt, Rock1, Rock2, Ror2, Ros1, Rps6ka1, Rps6ka2, Rps6ka3, Rps6ka6, Rps6kc1, Rps6kl1, Rskr, Runx1, Runx2, Runx3, Sars1, Sars2, Sbk1, Sbk2, Sbk3, Scyl1, Scyl2,
Scyl3, Sephs1, Sephs2, Sgk1, Sgk2, Sgk3, Shprh, Skic2, Slc22a4, Slc22a5, Slk, Smarca1, Smarca2, Smarca4, Smarcad1, Smarcal1, Smc1a, Smc1b, Smc2, Smc3, Smc4, Smchd1, Smok, Smok2a, Smok2al1,
Smok2al2, Smok2bl, Smok3al1, Smok4al, Smokl1, Smokl2, Smokl4, Smokl5, Smokl7, Smokl8, Smokl9, Smokwl2, Smokwl3, Smokwl5, Smokwl6, Smokyl-ps1, Snrnp200, Spast, Speg, Spg7, Sphk2, Spo11, Src, Srcap, Srms,
Srpk3, Stard9, Stk10, Stk16, Stk24, Stk25, Stk31, Stk32a, Stk32b, Stk32c, Stk33, Stk35, Stk36, Stk39, Stk40, Stkld1, Strada, Stradb, Styk1, Sucla2, Suclg2, Supv3l1, Syce2, Syn1, Syn2,
Taok1, Taok3, Tars2, Tars3, Tbck, Tbk1, Tcp1, Tdrd12, Tdrd9, Tec, Tek, Tesk1, Tesk2, Tex14, Tgfbr2, Tie1, Tjp2, Tjp3, Tk1, Tk2, Tkfc, Tnik, Tnk2, Tnni3k, Top2b,
Tor1a, Tor1b, Tor2a, Tor3a, Tor4a, Tp53rka, Tp53rkb, Tpk1, Trib1, Trib3, Trio, Trip13, Trit1, Trpm6, Trpm7, Tssk2, Tssk3, Tssk5, Ttbk1, Ttbk2, Ttf2, Ttk, Ttll9, Ttn, Twnk,
Txk, Tyk2, Tyro3, Uck1, Uck2, Uckl1, Uhmk1l1, Ulk1, Ulk2, Ulk3, Upf1, Vars1, Vars2, Vps4b, Vrk1, Vrk2, Vrk3, Vwa8, Wars1, Wars2, Wee1, Wee2, Wnk2, Wnk3, Wrn,
Wrnip1, Xrcc2, Xrcc3, Yars1, Yars2, Yes1, Yme1l1, Ythdc2, Zfp160l, Zmat2, Zranb3

Genes annotated directly: enables, IEA; ISO (123):
Abca1, Abcb10, Abcb1a, Abcb9, Abcg1, Abl1, Acvr1, Acvr1b, Acvrl1, Atad3a, Atp7b, Blm, Bmpr1a, Bmpr1b, Brsk2, Cars1, Cdc42bpg, Cdk11b, Cdk11bl1, Cdk6, Cdkl5, Dapk1, Dapk2, Dhx9, Dmpk,
Dtymk, Dyrk2, Dyrk3, Eif4a3, Epha10, Ercc6, Ern1, Ern2, Fkbp4, Guk1, Hars1, Haspin, Hspa1a, Hspa1b, Hspa5, Hspa8, Hyou1, Insr, Irak3, Itm2b, Kcnj11, Kif14, Ksr1, Lats1, Lats2,
Lonp1, Map3k20, Map3k5, Map3k6, Map4k1, Map4k2, Map4k4, Map4k5, Mast2, Mink1, Mknk1, Mknk2, Mlkl, Mthfd1l, Mtpap, Mtrex, Myh10, Myh14, Myh9, Myo18a, N4bp2, Naip6, Nek11, Nim1k, Nlk,
Nlrc4, Nvl, Ola1, Oxsr1, Pank3, Pdk3, Pex1, Pex6, Pif1, Pink1, Plk1, Pmvk, Ppp5c, Prkaca, Prkag2, Rad51, Rad54l2, Rhobtb3, Rictor, Rps6ka4, Rps6ka5, Ruvbl1, Ruvbl2, Sik2, Sik3,
Smarca5, Srpk1, Srpk2, Stk11, Stk26, Stk3, Stk38, Stk38l, Stk4, Syk, Tars1, Tlk1, Tlk2, Tnk1, Top1, Tssk1b, Tssk4, Tssk6, Uba2, Ube4b, Ulk4, Vps4a, Zap70

Genes annotated directly: enables, ISO (23):
- Actc1 (actin, alpha, cardiac muscle 1)
- Agap2 (ArfGAP with GTPase domain, ankyrin repeat and PH domain 2)
- Chordc1 (cysteine and histidine rich domain containing 1)
- Cnnm2 (cyclin and CBS domain divalent metal cation transport mediator 2)
- Eif4g1 (eukaryotic translation initiation factor 4 gamma 1)
- Enpp1 (ectonucleotide pyrophosphatase/phosphodiesterase 1)
- Hacl1 (2-hydroxyacyl-CoA lyase 1)
- Itm2c (integral membrane protein 2C)
- Khk (ketohexokinase)
- Morc2 (MORC family CW-type zinc finger 2)
- Mthfs (methenyltetrahydrofolate synthetase)
- Myh8 (myosin heavy chain 8)
- Nlrp1a (NLR family, pyrin domain containing 1A)
- Ppip5k2 (diphosphoinositol pentakisphosphate kinase 2)
- Ptpa (protein phosphatase 2 phosphatase activator)
- Pygl (glycogen phosphorylase L)
- Sphk1 (sphingosine kinase 1)
- Swap70 (switching B-cell complex subunit SWAP70)
- Tdg (thymine-DNA glycosylase)
- Thg1l (tRNA-histidine guanylyltransferase 1-like)
- Trpm4 (transient receptor potential cation channel, subfamily M, member 4)
- Twf1 (twinfilin actin-binding protein 1)
- Twf2 (twinfilin actin-binding protein 2)

Genes annotated directly: enables, ISS; ISO (13):
Acot12 Cdc123 Nt5c2 Nlrp3 Itpr3 Pip4k2b Ficd Caprin1 Hnrnpu Pi4k2a Oas3 Oas2 Eif2b2

Genes annotated directly: enables, IEA; ISS; ISO (15):
- Prkacb (protein kinase cAMP-activated catalytic subunit beta)
- Ighmbp2 (immunoglobulin mu DNA binding protein 2)
- Ilk (integrin-linked kinase)
- Ddx25 (DEAD-box helicase 25)
- Pim1 (Pim-1 proto-oncogene, serine/threonine kinase)
- Mark2 (microtubule affinity regulating kinase 2)
- Ephb6 (Eph receptor B6)
- Atp2c1 (ATPase secretory pathway Ca2+ transporting 1)
- Atp7a (ATPase copper transporting alpha)
- Abcb6 (ATP binding cassette subfamily B member 6)
- Sik1 (salt-inducible kinase 1)
- Chd8 (chromodomain helicase DNA binding protein 8)
- Map4k3 (mitogen-activated protein kinase kinase kinase kinase 3)
- Abcb8 (ATP binding cassette subfamily B member 8)
- Nek6 (NIMA-related kinase 6)

Genes annotated directly: enables, IEA; ISS (4):
Cdc42bpb Dhx36 Mast1 Wnk4

Genes annotated directly: enables, IEA; IBA (6):
Hsp90b1, Rrm1, Ak6, Trap1, Abcd2, Abcf3

Shown not to apply (6):
- Nrbp1 (nuclear receptor binding protein 1): enables, ISO
- Ror1 (receptor tyrosine kinase-like orphan receptor 1): enables, ISO
- Ryk (receptor-like tyrosine kinase): enables, ISO
- Ptk7 (protein tyrosine kinase 7): enables, ISO
- Peak1 (pseudopodium-enriched atypical kinase 1): enables, ISO
- Prag1 (PEAK1 related kinase activating pseudokinase 1): enables, IMP PMID:29503074

Complexes and other annotated entities (4):
- Ku70:Ku80 complex: enables, NAS PMID:9362500
- Inward rectifying potassium channel complex, Kir6.2-SUR2A: enables, IDA PMID:25236767
- Methionine adenosyltransferase complex variant 1: enables, IDA PMID:12888348
- Inward rectifying potassium channel complex, Kir6.2-SUR2B: enables, IDA PMID:25236767
